# French Canadian Leigh disease

Organism: Xenopus laevis
Source: Alliance of Genome Resources disease annotations
Evidence codes: IEA electronic annotation

A cytochrome-c oxidase deficiency disease characterized by metabolic and/or neurological crises, chronic hyperlactataemia, hypotonia, ataxia, mild facial dysmorphism, delayed development and development of lesions in the brainstem and basal ganglia that has material basis in homozygous or compound heterozygous mutations in LRPPRC on 2p21.

Associated genes (1):
- lrpprc.L (leucine rich pentatricopeptide repeat containing L homeolog): implicated via orthology, IEA based on LRPPRC (Hsa)

Identifier: DOID:0111180
Synonyms: CONGENITAL LACTIC ACIDOSIS, SAGUENAY-LAC-SAINT-JEAN TYPE; Cox deficiency, French Canadian type; COX deficiency, Saguenay Lac Saint Jean type; cytochrome c oxidase deficiency, French Canadian type; Leigh syndrome, French Canadian type; Leigh syndrome, Saguenay Lac Saint Jean type
Parent terms: is a Leigh disease
